# Lesch-Nyhan syndrome

Organism: Homo sapiens
Source: Rat Genome Database disease ontology annotations
Evidence codes: EXP inferred from experiment; IAGP association of genotype and phenotype; IMP mutant phenotype; ISS sequence or structural similarity

A purine-pyrimidine metabolic disorder characterized by mental retardation, spastic cerebral palsy, choreoathetosis, uric acid urinary stones, and self-destructive biting of fingers and lips that has material basis in mutation in the HPRT1 gene on chromosome Xq26.

Genes annotated directly (2):
- XDH (xanthine dehydrogenase): treatment, IMP PMID:17697859
- HPRT1 (hypoxanthine phosphoribosyltransferase 1): EXP from CTD; IAGP from ClinVar; IAGP from OMIM; 18 more

Identifier: DOID:1919
Synonyms: choreoathetosis self mutilation hyperuricemia syndrome; choreoathetosis self mutilation syndrome; choreoathetosis self-mutilation syndromes; complete HGPRT deficiency disease; complete HPRT deficiencies; complete HPRT deficiency
Parent terms: is a X-linked recessive disease; is a syndrome; is a purine-pyrimidine metabolic disorder; is a Metabolic Brain Diseases, Inborn; is a X-Linked Intellectual Developmental Disorders
Child terms with annotated genes: Lesch-Nyhan Syndrome, Neurologic Variant (1)
